# absent Schlemm's canal

Organism: Mus musculus
Source: Mouse Genome Informatics, Mammalian Phenotype annotations of single-gene genotypes

absence of the vascular structure encircling the anterior chamber of the eye, through which the aqueous humor is returned to the blood circulation

Genes whose perturbation gives this phenotype (6):
- Adam17 (a disintegrin and metallopeptidase domain 17): Adam17<woe>/Adam17<woe> PMID:20194968
- Bmp4 (bone morphogenetic protein 4): Bmp4<tm1Blh>/Bmp4<+> PMID:11722794
- Cyp1b1 (cytochrome P450, family 1, subfamily b, polypeptide 1): Cyp1b1<tm1Gonz>/Cyp1b1<tm1Gonz> PMID:12624268
- Foxc1 (forkhead box C1): Foxc1<ch>/Foxc1<+> PMID:10767326
- Foxf2 (forkhead box F2): Foxf2<W174R>/Foxf2<+> PMID:22022403
- Sh3pxd2b (SH3 and PX domains 2B): Sh3pxd2b<nee>/Sh3pxd2b<nee> PMID:21282566

Identifier: MP:0004226
Parent terms: is a abnormal canal of Schlemm morphology
